Disease: lichen planus
Species: Xenopus laevis
Database: Alliance of Genome Resources disease annotations
Description: A lichen disease that is located in skin, located in tongue or located in oral mucosa, which presents itself in the form of papules, lesions or rashes.
Identifier: DOID:9201
Synonyms: lichen ruber planus; lichen rubra planus
Parent terms: is a lichen disease
Evidence codes: IEA electronic annotation

Associated genes (11):
- cat.2.L (catalase, gene 2 L homeolog): marker via orthology, IEA based on CAT (Hsa)
- cat.2.S (catalase, gene 2 S homeolog): marker via orthology, IEA based on CAT (Hsa)
- cat.3.L (catalase, gene 3 L homeolog): marker via orthology, IEA based on CAT (Hsa)
- cat.3.S (catalase, gene 3 S homeolog): marker via orthology, IEA based on CAT (Hsa)
- cat.L (catalase, gene 1 L homeolog): marker via orthology, IEA based on CAT (Hsa)
- cd40.L (CD40 molecule, TNF receptor superfamily member 5 L homeolog): marker via orthology, IEA based on CD40 (Hsa)
- cd40.S (CD40 molecule, TNF receptor superfamily member 5 S homeolog): marker via orthology, IEA based on CD40 (Hsa)
- cd40lg.L (CD40 ligand (TNF superfamily, member 5, hyper-IgM syndrome) L homeolog): marker via orthology, IEA based on CD40LG (Hsa)
- cd40lg.S (CD40 ligand (TNF superfamily, member 5, hyper-IgM syndrome) S homeolog): marker via orthology, IEA based on CD40LG (Hsa)
- ripk1.L (receptor interacting serine/threonine kinase 1 L homeolog): marker via orthology, IEA based on RIPK1 (Hsa)
- ripk1.S (receptor interacting serine/threonine kinase 1 S homeolog): marker via orthology, IEA based on RIPK1 (Hsa)
